microRNA set: signal recognition particle (GO:0048500)
Species: Homo sapiens
Database: miEAA, GO Annotations indirect mature

microRNAs (65):
- hsa-miR-3162-5p
- hsa-miR-1229-3p
- hsa-miR-888-3p
- hsa-miR-593-3p
- hsa-miR-548bb-3p
- hsa-miR-548z
- hsa-miR-6736-3p
- hsa-miR-1321
- hsa-miR-548h-3p
- hsa-miR-6895-3p
- hsa-miR-6083
- hsa-miR-3140-5p
- hsa-miR-10a-5p
- hsa-miR-365a-3p
- hsa-miR-6818-3p
- hsa-miR-186-5p
- hsa-miR-214-5p
- hsa-miR-5580-3p
- hsa-miR-339-5p
- hsa-miR-410-3p
- hsa-miR-4284
- hsa-miR-665
- hsa-miR-4756-5p
- hsa-miR-383-3p
- hsa-miR-6760-5p
- hsa-miR-548an
- hsa-miR-221-3p
- hsa-miR-3688-3p
- hsa-miR-7977
- hsa-miR-5571-3p
- hsa-miR-3924
- hsa-miR-3133
- hsa-miR-16-5p
- hsa-miR-190a-3p
- hsa-miR-6124
- hsa-miR-6847-3p
- hsa-miR-548d-3p
- hsa-miR-5699-3p
- hsa-miR-320a-3p
- hsa-miR-4493
- hsa-miR-548ac
- hsa-miR-6514-3p
- hsa-miR-3912-3p
- hsa-miR-4421
- hsa-miR-205-3p
- hsa-miR-4802-3p
- hsa-miR-1277-5p
- hsa-miR-320b
- hsa-miR-6516-3p
- hsa-miR-24-3p
- hsa-miR-1-3p
- hsa-miR-6811-3p
- hsa-miR-5011-5p
- hsa-miR-5589-3p
- hsa-miR-548c-3p
- hsa-miR-564
- hsa-miR-92b-3p
- hsa-miR-4739
- hsa-miR-548as-3p
- hsa-miR-891a-3p
- hsa-miR-4684-5p
- hsa-miR-6732-3p
- hsa-miR-3148
- hsa-miR-10b-5p
- hsa-miR-4267
